Gene list: MP_DISORGANIZED_PANCREATIC_ISLETS
Species: Mus musculus
Database: MSigDB 2026.2.Mm, Mammalian Phenotype Ontology
Description: derangement of the normal pattern of the hormone-producing cells within an islet; normally, the beta cells occupy the central portion of the islet and are surrounded by a corona of alpha and delta cells
Exact source: MP:0009254

Members (14):
- Lep (leptin)
- Cd38 (CD38 antigen)
- Ero1b (endoplasmic reticulum oxidoreductase 1 beta)
- Vipr1 (vasoactive intestinal peptide receptor 1)
- Pax6 (paired box 6)
- Ins2 (insulin II)
- Glis3 (GLIS family zinc finger 3)
- Hhip (Hedgehog-interacting protein)
- Onecut1 (one cut domain, family member 1)
- Mir375 (microRNA 375)
- Nkx2-2 (NK2 homeobox 2)
- Pdx1 (pancreatic and duodenal homeobox 1)
- Invs (inversin)
- Egfr (epidermal growth factor receptor)
